Organism: Homo sapiens
Source: Enrichr library PhenGenI Association 2021
Set type: genes mapped to variants associated with a trait
Resource: https://www.ncbi.nlm.nih.gov/gap/phegeni

Genes (48):
TBC1D22A-AS1 CPSF2 PPIAP33 LINC00898 GRM5 ADAM28 PDCD6IPP2 FAM13A TYRP1 JKAMPP1 WHAMMP2 SLC45A2 MIR3665 CDK5RAP1 HNRNPA1P38 MIR1302-7 IRF4 FANCA HERC2 DMAC1 XPOTP1 TPCN2 MVD AFG3L1P OCA2
PTTG1P1 EDNRB-AS1 DEF8 RPS2P1 CHD9 PLXDC2 SLC24A5 MROH2A SLC24A4 MRPS6P4 PTCHD1-AS SEMA6D SETBP1 KIRREL3 EXOC2 CASC16 CDK10 ARL6IP1P3 MIR5579 SNORD56B KITLG TPRG1 MC1R

Gene list: Hair Color
